# fibroblast growth factor receptor signaling pathway

Organism: Homo sapiens
Source: Harmonizome dataset GO Biological Process Annotations 2023
Set type: biological process
Association: gene-biological process associations from curated gene annotations
Measurement: association by literature curation

The series of molecular signals generated as a consequence of a fibroblast growth factor receptor binding to one of its physiological ligands. (Gene Ontology, GO_0008543)

Genes (40):
- CEP57 (centrosomal protein 57)
- CHURC1 (churchill domain containing 1)
- FGF1 (fibroblast growth factor 1)
- FGF10 (fibroblast growth factor 10)
- FGF16 (fibroblast growth factor 16)
- FGF17 (fibroblast growth factor 17)
- FGF18 (fibroblast growth factor 18)
- FGF19 (fibroblast growth factor 19)
- FGF2 (fibroblast growth factor 2)
- FGF20 (fibroblast growth factor 20)
- FGF21 (fibroblast growth factor 21)
- FGF22 (fibroblast growth factor 22)
- FGF23 (fibroblast growth factor 23)
- FGF3 (fibroblast growth factor 3)
- FGF4 (fibroblast growth factor 4)
- FGF5 (fibroblast growth factor 5)
- FGF6 (fibroblast growth factor 6)
- FGF7 (fibroblast growth factor 7)
- FGF8 (fibroblast growth factor 8)
- FGF9 (fibroblast growth factor 9)
- FGFR1 (fibroblast growth factor receptor 1)
- FGFR2 (fibroblast growth factor receptor 2)
- FGFR3 (fibroblast growth factor receptor 3)
- FGFR4 (fibroblast growth factor receptor 4)
- FIBP (FGF1 intracellular binding protein)
- FLRT1 (fibronectin leucine rich transmembrane protein 1)
- FLRT2 (fibronectin leucine rich transmembrane protein 2)
- FLRT3 (fibronectin leucine rich transmembrane protein 3)
- FRS2 (fibroblast growth factor receptor substrate 2)
- FRS3 (fibroblast growth factor receptor substrate 3)
- GALNT3 (polypeptide N-acetylgalactosaminyltransferase 3)
- KIF16B (kinesin family member 16B)
- KL (klotho)
- NOG (noggin)
- PTPN11 (protein tyrosine phosphatase non-receptor type 11)
- RAB14 (RAB14, member RAS oncogene family)
- SETX (senataxin)
- SHCBP1 (SHC binding and spindle associated 1)
- SHOC2 (SHOC2 leucine rich repeat scaffold protein)
- TRIM71 (tripartite motif containing 71)

Link: http://amigo.geneontology.org/amigo/term/GO_0008543
